SIM2 (SIM bHLH transcription factor 2)
Homo sapiens, ChEA3 tissue library, urinary

Content: genes co-expressed with the factor in samples of this tissue

Co-expressed genes (300):
SLC5A3, DIP2A, TRAPPC10, DYRK1A, DSTNP1, RBMX2P1, GRIK1, POLR2CP1, GAPDHP16, USP25, RSPH1, SNX19P3, DSCR8, RBPMSLP, UBASH3A, LCA5L, TMPRSS3, CLDN14, KRTAP27-1, KCNE2, TCP10L, C21orf140, SSR4P1, LOC102723475, ITSN1,
SYNJ1, LLPHP2, HSF2BP, CH507-9B2.1, SOD1P3, RPL12P9, CH507-9B2.9, UMODL1, KRTAP13-6P, SMIM11, SETD4, TIMM9P2, PDXK, RPSAP64, TRPM2, DSCAM, RIMKLBP1, GAPDHP14, METTL21AP1, CHODL, KCNE1, PDE9A, FDX1P2, MCM3AP, ATP5MFP1,
SRSF9P1, AP000295.9, EXOSC3P1, AP000322.53, CH507-396I9.3, EPCIP, PRDM15, RPL18AP2, RPS26P4, AP000275.65, MAP3K7CL, HMGN1P2, ABCG1, IFNAR2, RP11-305O4.2, FAM3B, RBM11, DNAJC28, USP16, YBEY, HUNK, BRWD1, IL10RB, RNGTTP1, DNMT3L,
LRRC3, AF121897.4, CCT8P1, SH3BGR, NCSTNP1, IGSF5, KRTAP26-1, USF1P1, MSANTD2, MTCYBP21, HEMK2, PCBP2P1, BTF3P12, RWDD2B, MRPL51P2, RPS5P2, AP001506.1, ANKRD34C, OLIG1, PCBP3, NCAM2, VPS26C, AF165138.7, TMEM50B, PKNOX1,
AIRE, PIGP, EVA1C, AC004022.8, SNRPGP4, LTN1, RP11-2H8.3, FBXW11P1, ADARB1, AP000275.64, RP11-63A23.2, BACH1, HLCS, DOP1B, POFUT2, RPS9P1, BTF3P6, TTC3P1, ICOSLG, HMGN1P36, S100B, DPRXP5, RP11-718M20.5, CH507-9B2.5, JAM2,
RP11-382J24.2, TEKT4, WDR4, RPL3P1, VDAC2P1, KRTAP22-2, SLC25A15P5, H2AZP1, C2CD2, NDE1P2, KRTAP19-8, PRMT2, KRTAP20-1, MRPS6, SMIM11B, SNRPGP13, AL356585.1, AL356585.2, RIMKLBP2, PSMD4P1, AP000563.2, CYYR1, RPS20P1, RP11-432N13.2, CFAP410,
TMEM97P1, RPL34P3, MORC3, THUMPD1P1, CBR3, AP001425.14, TEKT4P2, RP11-438N5.2, TCP10L2, BACE2, MYL6P1, SLC6A6P1, RPL23P2, TPTE, RP11-252I14.2, KRTAP6-3, RNF6P1, MTND6P21, KRTAP20-4, IFNAR1, C21orf91, MTND5P1, PCP4, KRTAP6-1, AC019181.3,
H2AZP3, MAPK6P3, MRPL39, ERLEC1P1, TUBA3C, KRTAP20-3, KRTAP25-1, SON, KRTAP19-6, TEX44, RPL37P4, ZNF299P, TUBAP1, KRTAP20-2, SCAF4, CH507-9B2.4, SPATA20P1, TSPEAR, EIF4A1P8, H2BC1, GET1, RPS5P3, ETS2, TMPRSS2, KRTAP21-3,
EXOSC3, TCP10L3, SLC19A1, CLIC6, AGPAT3, ITGB2, PRM1, SPATC1L, CLDN8, AP000244.11, MAPK6P2, MTRES1, KRTAP24-1, IFNGR2, KRTAP11-1, TNP1, PODNL1, DONSON, DEFB123, PAXBP1, MRAP, BP-2171C21.6, RP11-51E20.1, KRTAP13-1, H2AC1,
PCNT, BX072566.1, URB1, RP11-340I6.6, CH507-9B2.3, AL354822.1, RP11-520B13.8, PSMG1, PPP1R2P2, RPL39P40, CBR1, CETN1, NLK, SLX9, MIS18A, RIPPLY3, RP11-454L9.2, KRTAP7-1, BTG3, POTEB3, SUMO3, GABPA, ZBTB21, ERG, C21orf58,
SLC37A1, RP11-139E19.2, BOD1L2, CFAP298, HSPA13, FBXW11, HMGN1P3, LIPI, BP-21201H5.1, POM121L10P, KRTAP6-2, KRTAP21-2, CYCSP41, ADAMTS5, APP, NEK4P1, CXADRP2, TTC3, CDK4P1, AC023491.2, UBE2G2, KRTAP19-11P, RPS26P5, UBQLN3, PWP2,
GATD3, OLIG2, RP11-323I15.2, VN1R8P, TIAM1, KRTAP19-7, POLR2C, NRIP1, PTTG1IP, AP000949.1, SAMSN1, AL662852.1, AL929561.1, BX248413.1, CR388407.1, CR547123.1, CR933783.1, SNTN, SNX33P1, SLC25A15P4, H2AZP4, C16orf82, MEMO1, RCAN1, RP11-235E17.2
